Disease: Vitelliform Macular Dystrophy 1
Species: Homo sapiens
Database: Rat Genome Database disease ontology annotations
Identifier: DOID:9002631
Synonyms: atypical vitelliform macular dystrophy; VMD1
Parent terms: is a vitelliform macular dystrophy
Evidence codes: IAGP association of genotype and phenotype

Genes annotated directly (1):
- BEST1 (bestrophin 1): IAGP from ClinVar PMID:10737974
